Organism: Saccharomyces cerevisiae
Source: YeastEnrichr library KEGG 2019
Set type: genes taking part in a curated pathway

Genes (15):
ALD4, ALD5, ALD6, CTM1, DOT1, ERG10, HFD1, IRC15, KGD2, LPD1, LYS1, LYS9, SET1, SET2, UGA2

Gene set: Lysine degradation
